Relations of Homo sapiens ANKLE2 in curated interaction databases, through Pathway Commons

ANKLE2 interacts with ABCA6 (BioGRID) [PMID 33961781]; ACAD11 (BioGRID) [PMID 33961781]; ALK (IntAct/BioGRID) [PMID 35384245]; ANPEP (BioGRID) [PMID 34709727]; ASF1A (IntAct/BioGRID) [PMID 26496610]; ATG2A (IntAct) [PMID 31412244]; ATP2A1 (BioGRID) [PMID 34079125]; ATP2A3 (BioGRID) [PMID 33961781]; ATP6V0A2 (IntAct/BioGRID) [PMID 28514442, 33961781]; B3GAT1 (BioGRID) [PMID 34079125]; BCAP31 (BioGRID) [PMID 34079125]; BCL2 (BioGRID) [PMID 33961781]; BCL2L11 (IntAct/BioGRID) [PMID 26186194, 28514442, 33961781]; BTN3A1 (BioGRID) [PMID 33961781]; CANX (IntAct/BioGRID) [PMID 29568061]; CCDC47 (BioGRID) [PMID 35271311]; CCDC6 (BioGRID) [PMID 32062451, 35384245]; CCNF (BioGRID) [PMID 36114006]; CCT8L2 (BioGRID) [PMID 33961781]; CDC42 (BioGRID) [PMID 31871319]; CEP135 (BioGRID) [PMID 34079125]; CFTR (IntAct) [PMID 36012204]; CHRNA7 (BioGRID) [PMID 33961781]; CIAO2A (BioGRID) [PMID 33961781]; CKAP4 (BioGRID) [PMID 34079125].
ANKLE2 interacts with CLEC4D (BioGRID) [PMID 34709727]; CLEC4E (BioGRID) [PMID 34709727]; CNGA3 (IntAct/BioGRID) [PMID 28514442, 33961781]; CTXN1 (BioGRID) [PMID 33961781]; CXADR (BioGRID) [PMID 34079125]; CYP26B1 (BioGRID) [PMID 33961781]; CYP2C9 (BioGRID) [PMID 34079125]; DERL1 (BioGRID) [PMID 34079125]; DHFR2 (BioGRID) [PMID 34079125]; DNAI2 (BioGRID) [PMID 33961781]; DNAJC1 (BioGRID) [PMID 33957083]; DNAJC16 (BioGRID) [PMID 33957083]; DNAJC25 (BioGRID) [PMID 33957083]; DYNC1LI2 (BioGRID) [PMID 28718761]; EDC4 (BioGRID) [PMID 33961781]; EEF1AKMT3 (BioGRID) [PMID 33961781]; EGLN3 (BioGRID) [PMID 26972000]; ELOVL5 (BioGRID) [PMID 34079125]; EMD (BioGRID) [PMID 34079125]; EPHA8 (IntAct/BioGRID) [PMID 35384245]; ERGIC1 (BioGRID) [PMID 34079125]; ERGIC2 (BioGRID) [PMID 34079125]; EVC2 (IntAct/BioGRID) [PMID 26638075]; FAM241A (BioGRID) [PMID 35271311]; FAN1 (IntAct/BioGRID) [PMID 26496610].
ANKLE2 interacts with FCER1A (BioGRID) [PMID 33961781]; FGL1 (IntAct/BioGRID) [PMID 26186194, 28514442]; FIS1 (BioGRID) [PMID 32877691]; FKBP8 (BioGRID) [PMID 32877691]; FLT4 (IntAct/BioGRID) [PMID 35384245]; GHITM (IntAct/BioGRID) [PMID 28514442, 33961781]; GJA1 (BioGRID) [PMID 34079125]; GJD3 (BioGRID) [PMID 34079125]; GLMN (IntAct/BioGRID) [PMID 28514442, 33961781]; HNRNPCL2 (BioGRID) [PMID 33961781]; HSD17B11 (BioGRID) [PMID 34079125]; HSD3B7 (BioGRID) [PMID 34079125]; HSF2 (IntAct/BioGRID) [PMID 26496610]; HTRA2 (IntAct/BioGRID) [PMID 31617661]; HTT (BioGRID) [PMID 33961781]; IL17RA (BioGRID) [PMID 33961781]; IL17RB (IntAct/BioGRID) [PMID 28514442]; IL4R (IntAct/BioGRID) [PMID 28514442, 33961781]; IMMP2L (IntAct/BioGRID) [PMID 31617661]; INSR (IntAct/BioGRID) [PMID 35384245]; INSRR (BioGRID) [PMID 33961781]; KCNA5 (IntAct/BioGRID) [PMID 28514442, 33961781]; KIF11 (IntAct/BioGRID) [PMID 26496610]; KIF26B (IntAct/BioGRID) [PMID 26496610]; KLK15 (BioGRID) [PMID 33961781].
ANKLE2 interacts with KTI12 (BioGRID) [PMID 33417976]; LAMP1 (IntAct/BioGRID) [PMID 29568061]; LAMP2 (BioGRID) [PMID 34079125]; LAMP3 (BioGRID) [PMID 34079125]; LEPR (BioGRID) [PMID 33961781]; LGI1 (BioGRID) [PMID 33961781]; LMAN1 (BioGRID) [PMID 34079125]; LMBR1L (BioGRID) [PMID 31073040]; LNPK (BioGRID) [PMID 34079125]; LRRC59 (BioGRID) [PMID 34079125]; MAPK13 (IntAct/BioGRID) [PMID 18230642, 18624398]; MARCHF5 (BioGRID) [PMID 32877691]; MARCKS (BioGRID) [PMID 34079125]; MPHOSPH8 (IntAct/BioGRID) [PMID 26496610]; MTHFR (BioGRID) [PMID 33961781]; MUSK (IntAct/BioGRID) [PMID 35384245]; NPAS1 (BioGRID) [PMID 33961781]; NTRK1 (BioGRID) [PMID 25921289]; NUDT11 (BioGRID) [PMID 33961781]; NUDT4 (BioGRID) [PMID 33961781]; NUP155 (BioGRID) [PMID 34079125]; OR1M1 (BioGRID) [PMID 33961781]; OR2M7 (BioGRID) [PMID 33961781]; OR2T33 (BioGRID) [PMID 33961781]; OR5L1 (BioGRID) [PMID 33961781].
ANKLE2 interacts with OR6T1 (BioGRID) [PMID 33961781]; OSMR (IntAct/BioGRID) [PMID 28514442]; OTULINL (BioGRID) [PMID 31056421]; PANX1 (BioGRID) [PMID 34079125]; PCM1 (BioGRID) [PMID 32062451, 35384245]; PDGFRB (IntAct/BioGRID) [PMID 28514442]; PIGH (BioGRID) [PMID 33961781]; PIP (BioGRID) [PMID 33961781]; PLBD1 (BioGRID) [PMID 33961781]; PLEKHA4 (BioGRID) [PMID 31091453]; PLGRKT (IntAct) [PMID 29568061]; PPP2CA (IntAct/BioGRID) [PMID 19156129, 27880917, 28330616, 35271311]; PPP2CB (IntAct/BioGRID) [PMID 19156129, 26186194, 26496610, 27880917, 28514442, 33961781]; PPP2R1A (IntAct/BioGRID) [PMID 19156129, 23443559, 26496610, 27173435, 28330616, 33961781]; PPP2R2A (IntAct) [PMID 22770216]; PPP2R2D (BioGRID) [PMID 33961781]; PTPN1 (BioGRID) [PMID 32877691]; PTPRN2 (IntAct/BioGRID) [PMID 27880917]; PTRH2 (BioGRID) [PMID 29568061]; PXMP2 (BioGRID) [PMID 34079125]; QKI (BioGRID) [PMID 33961781]; RAB11A (BioGRID) [PMID 34079125]; RAB35 (BioGRID) [PMID 34079125]; RAB3B (BioGRID) [PMID 34079125]; RAB4A (BioGRID) [PMID 34079125].
ANKLE2 interacts with RAB5A (BioGRID) [PMID 34079125]; RAB7A (BioGRID) [PMID 34432599]; RAB9A (BioGRID) [PMID 34079125]; RAC2 (BioGRID) [PMID 31871319]; RAC3 (BioGRID) [PMID 31871319]; REEP5 (BioGRID) [PMID 34079125]; RET (IntAct/BioGRID) [PMID 32062451, 35384245]; RFXANK (BioGRID) [PMID 33961781]; RHBDD1 (BioGRID) [PMID 31177093]; RHBDF2 (BioGRID) [PMID 31177093]; RHOA (BioGRID) [PMID 31871319]; RHOC (BioGRID) [PMID 31871319]; RHOD (BioGRID) [PMID 31871319]; RHOG (BioGRID) [PMID 31871319]; RHOH (BioGRID) [PMID 31871319]; RHOT2 (BioGRID) [PMID 32877691]; RMDN3 (BioGRID) [PMID 32877691]; RND2 (BioGRID) [PMID 31871319]; RNF43 (BioGRID) [PMID 34702444]; RPN1 (BioGRID) [PMID 34079125]; RPN2 (BioGRID) [PMID 34079125]; RTEL1 (BioGRID) [PMID 26496610]; SDF2L1 (BioGRID) [PMID 33961781]; SEC61B (BioGRID) [PMID 34079125]; SEC62 (BioGRID) [PMID 32788342, 34079125].
ANKLE2 interacts with SEC63 (BioGRID) [PMID 33957083]; SHISA3 (BioGRID) [PMID 33961781]; SIDT2 (BioGRID) [PMID 33961781]; SLC25A46 (BioGRID) [PMID 32877691]; SLC30A2 (BioGRID) [PMID 33961781]; SLC45A4 (BioGRID) [PMID 33961781]; SSR1 (BioGRID) [PMID 34079125]; ST7 (BioGRID) [PMID 29395067]; STAC (IntAct/BioGRID) [PMID 26186194, 28514442, 33961781]; STAC2 (BioGRID) [PMID 33961781]; STAC3 (IntAct/BioGRID) [PMID 26186194, 28514442, 33961781]; STIM1 (BioGRID) [PMID 34079125]; STX4 (BioGRID) [PMID 34079125]; STX6 (BioGRID) [PMID 34079125]; STX7 (BioGRID) [PMID 34079125]; SYNE3 (BioGRID) [PMID 34079125]; SYVN1 (BioGRID) [PMID 31056421]; TCTN3 (IntAct/BioGRID) [PMID 26638075]; TLCD3A (BioGRID) [PMID 33961781]; TMEM106A (BioGRID) [PMID 33961781]; TMEM17 (IntAct/BioGRID) [PMID 26638075]; TMEM216 (IntAct/BioGRID) [PMID 26638075]; TMEM9 (BioGRID) [PMID 33961781]; TMEM9B (BioGRID) [PMID 33961781]; TMPO (BioGRID) [PMID 34079125].
ANKLE2 interacts with TMPRSS11B (BioGRID) [PMID 34709727]; TMPRSS2 (BioGRID) [PMID 34709727]; TMPRSS4 (BioGRID) [PMID 34709727]; TMT1A (BioGRID) [PMID 34079125]; TNIP2 (BioGRID) [PMID 27609421]; TRIM25 (BioGRID) [PMID 29117863]; TRIM37 (BioGRID) [PMID 32908313]; TRIM67 (BioGRID) [PMID 36215168]; UBXN6 (BioGRID) [PMID 33961781]; UMODL1 (BioGRID) [PMID 33961781]; USP48 (BioGRID) [PMID 36607699]; VCP (BioGRID) [PMID 23443559]; VIM (BioGRID) [PMID 34079125]; VIRMA (BioGRID) [PMID 29507755]; ZDHHC12 (BioGRID) [PMID 33961781]; ZFPL1 (BioGRID) [PMID 34079125]; ZFYVE9 (IntAct/BioGRID) [PMID 15231748]; ZNF512B (IntAct/BioGRID) [PMID 15231748]; ZRANB1 (BioGRID) [PMID 35944360].